Gene set: Human papillomavirus type 18
Species: Homo sapiens
Database: Harmonizome dataset Virus MINT Protein-Virus Interactions
Set type: virus
Association: protein-virus associations from curated protein interaction studies
Measurement: association by literature curation

Genes (34):
- BAK1 (BCL2 antagonist/killer 1)
- BRD4 (bromodomain containing 4)
- CCNA2 (cyclin A2)
- CCNE1 (cyclin E1)
- CDK2 (cyclin dependent kinase 2)
- CEBPA (CCAAT enhancer binding protein alpha)
- CEBPB (CCAAT enhancer binding protein beta)
- CSNK2A1 (casein kinase 2 alpha 1)
- DLG1 (discs large MAGUK scaffold protein 1)
- E2F1 (E2F transcription factor 1)
- EP300 (EP300 lysine acetyltransferase)
- FBLN1 (fibulin 1)
- GIPC1 (GIPC PDZ domain containing family member 1)
- GOPC (golgi associated PDZ and coiled-coil motif containing)
- GPS2 (G protein pathway suppressor 2)
- KAT2B (lysine acetyltransferase 2B)
- MAGI1 (membrane associated guanylate kinase, WW and PDZ domain containing 1)
- MCM7 (minichromosome maintenance complex component 7)
- MYC (MYC proto-oncogene, bHLH transcription factor)
- NAP1L1 (nucleosome assembly protein 1 like 1)
- PTPN3 (protein tyrosine phosphatase non-receptor type 3)
- RB1 (RB transcriptional corepressor 1)
- RBL1 (RB transcriptional corepressor like 1)
- SCRIB (scribble planar cell polarity protein)
- SMARCB1 (SWI/SNF related BAF chromatin remodeling complex subunit B1)
- SMN1 (survival of motor neuron 1, telomeric)
- TAF1 (TATA-box binding protein associated factor 1)
- TAF6 (TATA-box binding protein associated factor 6)
- TAX1BP3 (Tax1 binding protein 3)
- TBP (TATA-box binding protein)
- TGM2 (transglutaminase 2)
- TP53 (tumor protein p53)
- TYK2 (tyrosine kinase 2)
- UBE3A (ubiquitin protein ligase E3A)
